Organism: Xenopus tropicalis
Source: Gene Ontology annotations
Aspect: biological process
Evidence codes: IBA biological aspect of ancestor; IEA electronic annotation

Genes annotated directly (2):
- gcnt4 (glucosaminyl (N-acetyl) transferase 4): involved in, IBA
- ints1 (integrator complex subunit 1): acts upstream of or within, IEA

GO term: U2 snRNA 3'-end processing
Any process involved in forming the mature 3' end of a U2 snRNA molecule.
Identifier: GO:0034474
Synonyms: U2 snRNA 3' end processing
Parent terms: is a snRNA 3'-end processing
